macrophage
Homo sapiens, Harmonizome dataset TISSUES Curated Tissue Protein Expression Evidence Scores

Relatively long-lived phagocytic cell of mammalian tissues, derived from blood monocyte. Macrophages from different sites have distinctly different properties. Main types are peritoneal and alveolar macrophages, tissue macrophages (histiocytes), Kupffer cells of the liver, and osteoclasts. In response to foreign materials may become stimulated or activated. Macrophages play an important role in killing of some bacteria, protozoa, and tumour cells, release substances that stimulate other cells of the immune system, and are involved in antigen presentation. May further differentiate within chronic inflammatory lesions to epithelioid cells or may fuse to form foreign body giant cells or Langhans giant cells. (BRENDA Tissue and Enzyme Source Ontology, BTO_0000801)

Set type: tissue
Association: protein-tissue associations by integrating evidence from manual literature curation
Measurement: association by literature curation

Genes (43):
ABCA10 ABCA6 ABCA7 ABCA9 ACP5 ATP6V0D1 ATP6V1C1 ATP6V1E1 CCL22 CCR5 CCRL2 CD14 CES1 CHIT1 CLEC4D CMPK1 COXFA4L3 CTSK CTSS EMILIN2 FCAR FUOM GPD1 HBEGF IL36B
ITGB3 JOSD2 M1AP MAP4K3 MAP4K4 MMP12 OSCAR RPL26 SIGLEC14 SLAMF7 SLC66A1 SOAT1 TCIRG1 TLR5 TM4SF19 TMEM176B TYROBP VMO1
